microRNA set: RNASET2
Species: Homo sapiens
Database: miEAA, miRTarBase mature

microRNAs (1):
- hsa-miR-26b-5p
